Disease: senile cataract
Species: Danio rerio
Database: Alliance of Genome Resources disease annotations
Description: A cataract that is characterized by thickening and loss of transparency of the lens with age progression, caused by a multifactorial etiology related to aging.
Identifier: DOID:9669
Synonyms: age-related cataract
Parent terms: is a cataract; is a Diseases of the Aged
Child terms with annotated genes: nuclear senile cataract (1)
Evidence codes: IEA electronic annotation

Associated genes (26):
- atm (ATM serine/threonine kinase): implicated via orthology, IEA based on ATM (Hsa)
- cat (catalase): marker via orthology, IEA based on CAT (Hsa)
- cdkn1ba (cyclin dependent kinase inhibitor 1Ba): marker via orthology, IEA based on CDKN1B (Hsa)
- cdkn1bb (cyclin dependent kinase inhibitor 1Bb): marker via orthology, IEA based on CDKN1B (Hsa)
- ercc2 (ERCC excision repair 2, TFIIH core complex helicase subunit): implicated via orthology, IEA based on ERCC2 (Hsa)
- gsr (glutathione-disulfide reductase): marker via orthology, IEA based on GSR (Hsa)
- gstm.1 (glutathione S-transferase mu, tandem duplicate 1): implicated via orthology, IEA based on GSTM1 (Hsa)
- gstm.2 (glutathione S-transferase mu tandem duplicate 2): implicated via orthology, IEA based on GSTM1 (Hsa)
- gstp1.1 (glutathione S-transferase pi 1.1): implicated via orthology, IEA based on GSTP1 (Hsa)
- gstp1.2 (glutathione S-transferase pi 1.2): implicated via orthology, IEA based on GSTP1 (Hsa)
- gstt1a (glutathione S-transferase theta 1a): implicated via orthology, IEA based on GSTT1 (Hsa)
- gstt1b (glutathione S-transferase theta 1b): implicated via orthology, IEA based on GSTT1 (Hsa)
- hsp70.1 (heat shock cognate 70-kd protein, tandem duplicate 1): implicated via orthology, IEA based on HSPA1B (Hsa)
- hsp70.3 (heat shock cognate 70-kd protein, tandem duplicate 3): implicated via orthology, IEA based on HSPA1B (Hsa)
- hsp70l (heat shock cognate 70-kd protein, like): implicated via orthology, IEA based on HSPA1B (Hsa)
- hspa1b (heat shock protein family A (Hsp70) member 1B): implicated via orthology, IEA based on HSPA1B (Hsa)
- mt2 (metallothionein 2): marker via orthology, IEA based on MT2A (Hsa)
- ogg1 (8-oxoguanine DNA glycosylase): implicated via orthology, IEA based on OGG1 (Hsa)
- si:dkey-78a14.4 (si:dkey-78a14.4): implicated via orthology, IEA based on NAT2 (Hsa)
- si:dkey-78a14.5 (si:dkey-78a14.5): implicated via orthology, IEA based on NAT2 (Hsa)
- si:rp71-1f1.5 (si:rp71-1f1.5): implicated via orthology, IEA based on NAT2 (Hsa)
- sirt1 (sirtuin 1): marker via orthology, IEA based on SIRT1 (Hsa)
- wrn (WRN RecQ like helicase): implicated via orthology, IEA based on WRN (Hsa)
- xrcc1 (X-ray repair complementing 1): implicated via orthology, IEA based on XRCC1 (Hsa)
- zgc:101040 (zgc:101040): implicated via orthology, IEA based on NAT2 (Hsa)
- zgc:103601 (zgc:103601): implicated via orthology, IEA based on NAT2 (Hsa)

Further genes annotated to more specific terms (1):
fto
